response to UV
Mus musculus, Gene Ontology annotations

Any process that results in a change in state or activity of a cell or an organism (in terms of movement, secretion, enzyme production, gene expression, etc.) as a result of an ultraviolet radiation (UV light) stimulus. Ultraviolet radiation is electromagnetic radiation with a wavelength in the range of 10 to 380 nanometers.

Identifier: GO:0009411
Synonyms: response to ultraviolet light stimulus; response to ultraviolet radiation stimulus; response to UV light stimulus; response to UV radiation stimulus
Parent terms: is a response to light stimulus
Child terms with annotated genes: detection of UV (2); UV protection (11); response to UV-B (27); response to UV-C (15); cellular response to UV (98); response to UV-A (15)
Aspect: biological process
Evidence codes: IBA biological aspect of ancestor; IDA direct assay; IEA electronic annotation; IGI genetic interaction; IMP mutant phenotype; ISO sequence orthology; ISS sequence or structural similarity

Genes annotated directly (39):
- Brsk1 (BR serine/threonine kinase 1): acts upstream of or within, ISO | involved in, ISS; IEA; ISO
- Casp14 (caspase 14): acts upstream of or within, IMP PMID:17515931
- Casp3 (caspase 3): acts upstream of or within, IDA PMID:11092819; IGI with Casp7 PMID:16469926
- Casp7 (caspase 7): acts upstream of or within, IGI with Casp3 PMID:16469926
- Casp9 (caspase 9): acts upstream of or within, IMP PMID:11092819 | involved in, IEA
- Cdkn1a (cyclin dependent kinase inhibitor 1A): acts upstream of or within, IMP PMID:12952892
- Cirbp (cold inducible RNA binding protein): involved in, ISS; ISO
- Col6a1 (collagen, type VI, alpha 1): acts upstream of or within, IDA PMID:21459131 | involved in, IEA
- Col6a2 (collagen, type VI, alpha 2): acts upstream of or within, IDA PMID:21459131 | involved in, IEA
- Col6a3 (collagen, type VI, alpha 3): acts upstream of or within, IDA PMID:21459131
- D7Ertd443e (DNA segment, Chr 7, ERATO Doi 443, expressed): involved in, IDA PMID:20843368
- Ddb2 (damage specific DNA binding protein 2): involved in, IBA; IEA; ISO
- Ercc2 (excision repair cross-complementing rodent repair deficiency, complementation group 2): acts upstream of or within, IMP PMID:17020410
- Ercc5 (excision repair cross-complementing rodent repair deficiency, complementation group 5): acts upstream of or within, IMP PMID:15082767 | involved in, IEA; ISO
- Ercc6 (excision repair cross-complementing rodent repair deficiency, complementation group 6): acts upstream of or within, IMP PMID:10843671; IMP PMID:15340056
- Ercc8 (excision repaiross-complementing rodent repair deficiency, complementation group 8): acts upstream of or within, IMP PMID:15340056 | involved in, IEA; ISO
- Gnat2 (G protein subunit alpha transducin 2): acts upstream of or within, IMP PMID:32049342
- Hus1 (HUS1 checkpoint clamp component): acts upstream of or within, IDA PMID:11790307; IMP PMID:12529385
- Map2k7 (mitogen-activated protein kinase kinase 7): involved in, ISO
- Map4k3 (mitogen-activated protein kinase kinase kinase kinase 3): involved in, ISS; ISO
- Mapk8 (mitogen-activated protein kinase 8): acts upstream of or within, ISO
- Msh6 (mutS homolog 6): acts upstream of or within, IMP PMID:14632208
- Pmaip1 (phorbol-12-myristate-13-acetate-induced protein 1): acts upstream of or within, IMP PMID:12952892
- Pml (promyelocytic leukemia): acts upstream of or within, IMP PMID:15626733
- Primpol (primase and polymerase (DNA-directed)): involved in, ISS; IBA; IEA; ISO
- Prkaa1 (protein kinase, AMP-activated, alpha 1 catalytic subunit): involved in, IMP PMID:20647423
- Rad18 (RAD18 E3 ubiquitin protein ligase): acts upstream of or within, IMP PMID:12509447
- Rev1 (REV1, DNA directed polymerase): involved in, ISO
- Ro60 (Ro60, Y RNA binding protein): acts upstream of or within, IMP PMID:12788971; IDA PMID:14680639
- Rpain (RPA interacting protein): acts upstream of or within, ISO
- Tipin (timeless interacting protein): acts upstream of or within, IMP PMID:17141802
- Trex1 (three prime repair exonuclease 1): acts upstream of or within, IMP PMID:28351661
- Trim32 (tripartite motif-containing 32): involved in, IDA PMID:16816390
- Trp53 (transformation related protein 53): acts upstream of or within, IMP PMID:10815637; IMP PMID:11092819; IMP PMID:12952892; IDA PMID:14744935 | involved in, IEA
- Uaca (uveal autoantigen with coiled-coil domains and ankyrin repeats): acts upstream of or within, IMP PMID:15271982
- Ube2a (ubiquitin-conjugating enzyme E2A): involved in, ISO
- Usf1 (upstream transcription factor 1): involved in, IMP PMID:15358786
- Uvssa (UV stimulated scaffold protein A): involved in, IEA; ISS; IBA; ISO
- Xpa (xeroderma pigmentosum, complementation group A): acts upstream of or within, IMP PMID:10843671

Genes annotated directly: involved in, IEA; ISO (7):
- Cdkn2d (cyclin dependent kinase inhibitor 2D)
- Elane (elastase, neutrophil expressed)
- Ercc3 (excision repair cross-complementing rodent repair deficiency, complementation group 3)
- Ercc4 (excision repair cross-complementing rodent repair deficiency, complementation group 4)
- Men1 (multiple endocrine neoplasia 1)
- Sirt6 (sirtuin 6)
- Ube2b (ubiquitin-conjugating enzyme E2B)

Genes annotated directly: involved in, IEA (4):
Cat Trp53i13 Tyr Xpc

Genes annotated directly: involved in, ISS; IEA; ISO (7):
Ccar2, Dtl, Pclaf, Sprtn, Ube4b, Usp1, Zranb3

Further genes annotated to more specific terms (110):
Actr5, Akt1, Aldh3a1, Aqp1, Atr, Aurkb, Bak1, Bax, Bcl2, Bcl3, Bmf, Brca2, Ccnd1, Cers1, Cops9, Crebbp, Crip1, Cryaa, Cul4a, Cul4b, Dcun1d3, Ddb1, Ddias, Dhx36, Dsg1a,
Dsg1b, Dsg1c, E2f4, Egfr, Ei24, Eif2ak4, Eif2s1, Ep300, Ercc1, Fbxw7, Fech, Gpx1, H2ac25, Hmgn1, Hyal1, Hyal2, Hyal3, Il12a, Il12b, Ino80, Ivl, Kdm1a, Map2k3, Map2k6, Map3k20,
Map3k4, Mapk11, Mapk13, Mapk14, Mapk9, Mc1r, Mdm2, Mettl3, Mfap4, Mme, Mmp1b, Mmp2, Mmp3, Mmp9, Msh2, N4bp1, Nedd4, Nfatc4, Nlrp1a, Nlrp1b, Noc2l, Npm1, Nscme3l, Nsmce3, Opn1sw,
Opn3, Opn5, Parp1, Pbk, Pcna, Pierce1, Pik3r1, Pold1, Pold3, Polh, Poli, Polk, Ppid, Prkcd, Ptprk, Rbl2, Rbx1, Rela, Rhbdd1, Rhno1, Rnf168, Ruvbl2, Sde2, Sdf4, Sirt1,
Smpd1, Stk11, Timp1, Tmem161a, Triap1, Trp53inp1, Usp28, Wrn, Yy1, Zbtb1
